microRNA set: AC010226.4
Species: Homo sapiens
Database: miEAA, NPInter mature

microRNAs (10):
hsa-miR-377-3p hsa-miR-488-3p hsa-miR-384 hsa-miR-551a hsa-miR-7-2-3p hsa-miR-409-5p hsa-miR-146b-5p hsa-miR-7153-5p hsa-miR-551b-5p hsa-miR-146a-3p
